# Anemia, Sickle Cell

Organism: Homo sapiens
Source: Harmonizome dataset HuGE Navigator Gene-Phenotype Associations
Set type: phenotype
Association: gene-phenotype associations by automated GWAS curation
Measurement: genetic association by text-mining

Genes (121):
AGT ACVRL1 SELE UGT2B7 MYB ENPP1 SELP KL RHCE VEGFA MBL2 SLC14A1 HBBP1 BCL11A APOE HBB SMAD3 EDN1 IFNG ITGA2B F2 ICAM1 HLA-DRB1 F7 VCAM1
SELL HP F5 SLC4A1 OR51B6 BMP6 MPO ITGB3 APOB MIR4301 MYH9 CXCL8 SMAD6 SOD2 OR51B5 CD36 TGFB1 KLF10 UGT1A3 ADRB2 UGT1A8 HBE1 TRIM21 ABO UGT1A6
IGF1R HBG2 TNFRSF1A HBS1L APOL1 G6PD MTHFR GSTM1 SERPINE1 LDLR FCGR2A CYP2D6 GP1BA SELENOI F13A1 ACE SLC14A2 HMOX1 CD81 NPRL3 AQP1 FCGR3A CYP2C19 CCL5 KCNK6
HFE F8 APOA1 BMPR1A TGFBR3 ITGA2 RHOG THBD HLA-DQB1 TOX GPM6B NOS1 CHRNA10 ANXA2 ADCY9 FCGR3B FGA SAR1A NOS2 ARG2 CCR5 BMP4 IL4R GCH1 NOS3
ADORA2B ITGAV GOLGB1 FGB CD40LG ARG1 HBA1 KLF1 UGT1A10 HLA-E TNF CYBA TEK GALNT13 BMPR2 GSTP1 ACKR1 GSTT1 DRD2 UGT1A1 HLA-G
